Organism: Mus musculus
Source: TFLink, small-scale evidence

Targets (1):
- Dgcr8 (DGCR8, microprocessor complex subunit): inferred by curator [TRRUST]; PMID 20179197, 29087512

Transcription factor: Ing1 (inhibitor of growth family, member 1)
